Chronic recurrent multifocal osteomyelitis 3
Homo sapiens, Rat Genome Database disease ontology annotations

An autosomal dominant autoinflammatory bone disease characterized by early childhood onset of bone pain and arthritis caused by sterile osteomyelitis. Caused by heterozygous mutation in the IL1R1 gene on chromosome 2q12.

Identifier: DOID:9007679
Synonyms: CRMO3
Parent terms: is a chronic recurrent multifocal osteomyelitis
Evidence codes: IAGP association of genotype and phenotype

Genes annotated directly (1):
- IL1R1 (interleukin 1 receptor type 1): IAGP from ClinVar; IAGP from OMIM
